RTTN
Homo sapiens, miEAA, miRTarBase mature

microRNAs (51):
- hsa-miR-1251-3p
- hsa-miR-1278
- hsa-miR-129-5p
- hsa-miR-1304-3p
- hsa-miR-153-5p
- hsa-miR-17-5p
- hsa-miR-1915-3p
- hsa-miR-1976
- hsa-miR-20a-3p
- hsa-miR-3153
- hsa-miR-3609
- hsa-miR-3622b-5p
- hsa-miR-3672
- hsa-miR-431-5p
- hsa-miR-4326
- hsa-miR-4524a-3p
- hsa-miR-4668-5p
- hsa-miR-4691-5p
- hsa-miR-4695-3p
- hsa-miR-4726-3p
- hsa-miR-4766-5p
- hsa-miR-4772-3p
- hsa-miR-4797-5p
- hsa-miR-495-5p
- hsa-miR-5007-5p
- hsa-miR-500b-3p
- hsa-miR-5193
- hsa-miR-548ah-5p
- hsa-miR-628-5p
- hsa-miR-660-3p
- hsa-miR-6733-5p
- hsa-miR-6736-3p
- hsa-miR-6739-5p
- hsa-miR-6747-3p
- hsa-miR-6749-3p
- hsa-miR-6752-3p
- hsa-miR-6764-5p
- hsa-miR-6778-3p
- hsa-miR-6787-3p
- hsa-miR-6791-3p
- hsa-miR-6792-3p
- hsa-miR-6829-3p
- hsa-miR-6836-3p
- hsa-miR-6840-3p
- hsa-miR-6864-3p
- hsa-miR-6879-3p
- hsa-miR-6890-3p
- hsa-miR-7113-3p
- hsa-miR-8055
- hsa-miR-8062
- hsa-miR-924
